bis(5'-nucleosyl)-tetraphosphatase activity
Macaca mulatta, Gene Ontology annotations

Catalysis of the hydrolysis of P(1),P(4)-bis(5'-nucleosyl)tetraphosphate into two nucleotides.

Identifier: GO:0008796
Parent terms: is a pyrophosphatase activity
Child terms with annotated genes: bis(5'-nucleosyl)-tetraphosphatase (asymmetrical) activity (3)
Aspect: molecular function
Evidence codes: IEA electronic annotation

Genes annotated directly (1):
- NUDT2 (nudix hydrolase 2): enables, IEA

Further genes annotated to more specific terms (2):
- ENPP3 (ectonucleotide pyrophosphatase/phosphodiesterase 3)
- GARS1 (glycyl-tRNA synthetase 1)
